# Stratified Squamous Epithelial cell - Large Intestine

Organism: Homo sapiens
Source: Enrichr library HuBMAP ASCTplusB augmented 2022
Set type: marker genes of a cell type
Resource: https://hubmapconsortium.github.io/ccf-asct-reporter/

Genes (102):
- CHAF1B (chromatin assembly factor 1 subunit B)
- KRTAP5-6 (keratin associated protein 5-6)
- RP11-270B14.1
- RP11-270C12.3
- RP11-270F18.2
- RP11-270L13.1
- RP11-270M14.1
- RP11-271C24.3
- RP11-271K11.1
- RP11-271K11.5
- RP11-271K11.6
- RP11-272G22.1
- RP11-272G22.2
- RP11-272G22.3
- RP11-272J7.6
- RP11-272L13.2
- RP11-272L13.4
- RP11-272M24.2
- RP11-272P10.3
- RP11-273P3.1
- RP11-274B18.3
- RP11-274B21.1
- RP11-274B21.12
- RP11-274B21.13
- RP11-274B21.2
- RP11-274B21.3
- RP11-274B21.4
- RP11-274B21.5
- RP11-274E6.1
- RP11-274E7.1
- RP11-274E7.2
- RP11-274J15.2
- RP11-281B1.2
- RP11-281H11.2
- RP11-281J9.1
- RP11-281O15.2
- RP11-281O15.5
- RP11-281O15.7
- RP11-281P11.1
- RP11-282M16.1
- RP11-282M24.1
- RP11-283C24.2
- RP11-284B18.3
- RP11-284H12.1
- RP11-284L19.1
- RP11-285A15.1
- RP11-285M22.2
- RP11-286B5.1
- RP11-286H14.1
- RP11-286H14.2
- RP11-286H14.4
- RP11-286N22.8
- RP11-287D1.3
- RP11-287F9.1
- RP11-287J9.1
- RP11-288C17.1
- RP11-288C17.3
- RP11-288D15.1
- RP11-288E14.2
- RP11-288G3.3
- RP11-288G3.4
- RP11-288H12.3
- RP11-288K12.1
- RP11-289A15.1
- RP11-289E15.1
- RP11-289I10.2
- RP11-289I10.3
- RP11-289K10.1
- RP11-28B23.1
- RP11-28O3.1
- RP11-28P17.3
- RP11-290D2.5
- RP11-290H9.2
- RP11-290I21.2
- RP11-290L1.4
- RP11-290L1.6
- RP11-290L1.7
- RP11-290L7.3
- RP11-290L7.5
- RP11-290O12.1
- RP11-290P14.2
- RP11-291C6.1
- RP11-291H24.1
- RP11-291L19.1
- RP11-291L22.9
- RP11-291O7.1
- RP11-292B8.2
- RP11-292I17.1
- RP11-292K15.1
- RP11-292K15.2
- RP11-293A21.2
- RP11-293B20.2
- RP11-293B7.1
- RP11-293D9.2
- RP11-293F5.8
- RP11-293G6__B.8
- RP11-293I14.2
- RP11-293K19.1
- RP11-294C11.1
- RP11-294C11.10
- RP11-294C11.11
- RP11-294C11.3
